# nicotianamine synthase activity

Organism: Pseudomonas aeruginosa PAO1
Source: Gene Ontology annotations
Aspect: molecular function
Evidence codes: IEA electronic annotation

Catalysis of the reaction: 3 S-adenosyl-L-methionine(1+) = 3 S-methyl-5'-thioadenosine + 3 H+ + nicotianamine.

Genes annotated directly (1):
- PA4836 (hypothetical protein): enables, IEA

Identifier: GO:0030410
Parent terms: is a transferase activity, transferring alkyl or aryl (other than methyl) groups
